GO term: integrin alphaE-beta7 complex
Species: Mus musculus
Database: Gene Ontology annotations
Description: An integrin complex that comprises one alphaE subunit and one beta7 subunit.
Identifier: GO:0034691
Parent terms: is a integrin complex
Aspect: cellular component
Evidence codes: IEA electronic annotation; ISO sequence orthology

Genes annotated directly (2):
- Itgae (integrin alpha E, epithelial-associated): part of, IEA; ISO
- Itgb7 (integrin beta 7): part of, IEA; ISO
